Disease: autosomal dominant adult-onset proximal spinal muscular atrophy
Species: Homo sapiens
Database: Alliance of Genome Resources disease annotations
Description: A spinal muscular atrophy characterized by adult-onset of slowly progressive, proximal muscular weakness with fasciculations and absent/hypoactive deep tendon reflexes, without bulbar or pyramidal involvement that has material basis in heterozygous mutation in VAPB on 20q13.
Identifier: DOID:0111194
Synonyms: autosomal dominant adult-onset proximal SMA; autosomal dominant late-onset spinal muscular atrophy, Finkel type; Finkel disease; Finkel Late-Adult Type SMA; SMAFK; SPINAL MUSCULAR ATROPHY, LATE-ONSET, FINKEL TYPE
Parent terms: is a spinal muscular atrophy
Evidence codes: IAGP association of genotype and phenotype; IEA electronic annotation

Associated genes (2):
- VAPA (VAMP associated protein A): implicated via orthology, IEA based on Vap33 (Dme)
- VAPB (VAMP associated protein B and C): implicated via orthology, IEA based on Vap33 (Dme) | implicated, IAGP
